Organism: Homo sapiens
Source: ChEA3 tissue library, lung
Content: genes co-expressed with the factor in samples of this tissue

Co-expressed genes (300):
DCAF12L1, TUBB2B, HELT, KRT28, COL2A1, HOXD13, TFAP2B, VCX, CCKBR, MSX2, UTS2R, HMGB3P10, OR2H5P, SRSF1P1, RNF182, RP11-718L23.1, AP002530.2, POU2AF3, RP11-618I10.1, RETNLB, CTD-2134P3.2, ATP6V0CP2, GHRH, CDH24, ZNF285BP,
AMBN, LINGO2, MAPK4, PCDH19, UGT2A2, SOWAHA, PHB1P6, KLHL1, LRIT3, MAGEB1, TMEM183AP1, AC017104.4, NXPH1, AMY2A, RP11-306K13.1, PRL, H3-3A, LGALS14, VN1R11P, MREGP1, RP4-612B18.3, FOXI1, AC009336.19, RP4-597N16.1, SEPHS1,
POU4F3, RP1-101K10.4, TRBV23OR9-2, CLSTN2, GBX1, CDH22, MAGEC1, TLL1, RP11-565J7.1, GPRC5B, TMEFF2, ADGRB2, AL022345.7, KCNMB2, ACTG1P22, TAGLN3, FOXD4L1, ZNF519P4, AP001331.1, RP11-655G22.2, HMX1, HMGN1P13, HNRNPA1, TRIM36, SRRM5,
LL0XNC01-240C2.1, AK4P5, RP11-197B12.1, RPS15AP36, PHB1P5, EIF3KP1, AKAIN1, MRPL40P1, FOXD4L6, AC090286.2, GSK3B, ZNF24, GPR62, SLC13A3, KCNA1, RP11-408A13.2, CLVS2, SOX9, UBE2QL1, VN1R12P, ADNP2, RP11-488L18.6, ADCY1, DBIP2, RP11-66N11.6,
DHX9, ZIC3, RGS21, RORB, SPMIP10, ZCCHC12, RP11-1021O19.2, RP11-385J1.3, DYNC1I1, CCSAP, ANKRD34B, PROX1, RP11-38J22.2, RP11-22C8.1, POU3F2, C22orf31, FDPSP8, SEPTIN3, SPINK6, PIANP, PITX2, IGHVII-44-2, OR2H2, DLX1, SLC45A2,
PPFIA2, TMSB15A, NKAIN2, RP11-419C19.1, TGIF2LX, DCAF4L1, RP1-215K18.4, SYT4, TMEM207, CENPL, AP002414.1, NSG1, PPP1R2P10, HMGN5, PCDHB2, AL022345.10, AC117947.1, RPRD1A, VHLL, KLHL14, CTD-2367A17.1, TXNDC16, CERS6, GSX2, IGHVIV-44-1,
GS1-304P7.1, ST8SIA5, FBXO5, ZKSCAN8P2, ELAVL4, ST8SIA2, RP11-734C14.2, CENPF, IMPG1, PEX5L, HOXC10, CBX2, LPGAT1, ADGRL3, UGT2A1, MAGEC2, CBX5, ST18, CLCP2, KCNH5, CCNJ, FOXD4L4, GLYATL3, DDC, SOSTDC1,
ONECUT2, SLCO5A1, KCNAB3, PARP1, LNX1, PAK6, HEPACAM2, HMGB2, PIRT, FBN3, H2BW2, SNRPFP2, HDAC9, CCP110, RP11-560I19.2, OR2T8, KCNH7, KCNB2, RP11-325P15.1, HNRNPA3, VN1R90P, DIRAS1, SMC1A, DUSP26, MEX3A,
AC018641.7, TPGS2, FREY1, GS1-304P7.2, RPL12P30, TUBB, HMSD, GPR161, CEP97, SEPTIN14P12, SCGB1D2, RP11-447H19.2, HOXD10, RP11-974F13.1, OR11M1P, IPO9, CFL1P8, RP3-336K20__B.2, ADAM1A, CDH12P2, MAP1B, ADAM22, PPM1AP1, SLC35D3, GRM2,
EPHA7, KCNH8, RP11-243J16.8, FAM169A, IGHV3-47, KLHL13, SAMD5, DLX6, LMNB1, NUF2, HNRNPR, C1QL4, CSPG5, BCL7A, PROSER1, DUSP9, USP13, LIN9, CNTF, RP11-115N12.1, RP11-481A20.4, ST8SIA3, VENTXP5, HOXC9, BCLAF1,
LRRIQ4, MEP1B, OR5G5P, SSX2, DCP2, MARCKSL1, CS, RP5-1099C19.2, RP11-293G6__B.8, ROBO1, RP11-1167A19.6, RP11-753E22.3, HNRNPA0, KRT9, SH3GL2, ANP32E, HMX3, MSTN, TMEM74, TRA2B, TARDBP, PNN, MTCO1P12, C1QL3, PPM1E,
MYEF2, SRP9, UCHL1, HOXA9, RP11-216N14.5, SMG7, GRIK2, CDK5R1, NLGN1, TXNRD3, B4GALNT1, RP4-771M4.2, INA, B4GALNT4, UBL4B, NUCKS1, CSRNP3, AHCTF1, ZNF833P, ILDR2, PDCL2, SPIN4, DTL, EIF3LP3, RP11-159H10.4

Transcription factor: DLX5 (distal-less homeobox 5)
